Set: RBM10
Species: Homo sapiens
Database: Harmonizome dataset Pathway Commons Protein-Protein Interactions
Description: RNA binding motif protein 10. This gene encodes a nuclear protein that belongs to a family proteins that contain an RNA-binding motif. The encoded protein associates with hnRNP proteins and may be involved in regulating alternative splicing. Defects in this gene are the cause of the X-linked recessive disorder, TARP syndrome. Alternate splicing results in multiple transcript variants.[provided by RefSeq, Mar 2011] (NCBI Entrez Gene Database, 8241)
Link: http://www.ncbi.nlm.nih.gov/gene/8241
Set type: interacting protein
Association: protein-protein associations from low-throughput or high-throughput protein-protein interaction data
Measurement: association by data aggregation

Genes (1576):
A1CF, ABCA1, ABCA9, ABCB1, ABCF1, ABCF3, ABRA, ABT1, ACACA, ACACB, ACAD11, ACIN1, ACLY, ACOT9, ACSM2B, ACTA1, ACTB, ACTBL2, ACTC1, ACTG2, ACTL6A, ACTN1, ACTN3, ACTR1A, ACTR2,
ACTR3, ADAMTS20, ADNP, AFDN, AFG2A, AFG2B, AGK, AGO2, AGO3, AGO4, AGPAT1, AHNAK, AHNAK2, AIFM2, AIMP1, AIMP2, AJAP1, AKAP8, AKAP9, ALPK3, ALYREF, ANAPC1, ANAPC5, ANKFY1, ANKRD30B,
ANLN, ANXA2, ANXA7, AP1B1, AP2A1, AP2A2, AP2B1, AP3B1, AP3B2, AP3D1, AP4B1, APBB1IP, APEX1, API5, APLP1, AQR, ARAP1, ARCN1, ARF4, ARF5, ARFGAP1, ARFGEF2, ARG1, ARHGAP17, ARHGAP21,
ARHGAP32, ARHGEF1, ARHGEF11, ARHGEF12, ARHGEF2, ARHGEF6, ARID1A, ARID4B, ARID5B, ARPC2, ARPC5, ARPC5L, ARR3, ARRB1, ARRB2, ASB12, ASB2, ASCC3, ASF1A, ASF1B, ASPH, ATAD3B, ATG2A, ATM, ATN1,
ATP1A3, ATP5F1A, ATP5F1B, ATP5F1C, ATP5ME, ATP5PO, ATP6V1D, ATR, ATRX, AURKA, AURKB, BABAM1, BACH2, BAHCC1, BAIAP2L1, BAZ1A, BCAS2, BCL7C, BCLAF1, BICD1, BICRA, BLM, BOLA2, BPIFC, BPTF,
BRD10, BRD8, BRIX1, BRWD1, BSN, BTAF1, BUB1, BUB1B, BUB3, BUD23, BUD31, BYSL, BZW1, BZW2, C19orf53, C1QBP, C4A, CACNA1G, CAD, CALCOCO2, CALD1, CALM1, CAMK2D, CAMSAP3, CAND1,
CAPG, CAPN1, CAPRIN1, CAPZA1, CAPZA2, CAVIN3, CBFB, CC2D1A, CCAR1, CCDC106, CCDC124, CCDC59, CCM2L, CCNB1, CCNT1, CCT2, CCT3, CCT4, CCT5, CCT6A, CCT7, CCT8, CDC16, CDC23, CDC26,
CDC27, CDC42EP1, CDC5L, CDC73, CDIPT, CDK1, CDK12, CDK13, CDK3, CDK4, CDK5RAP2, CDK7, CDK9, CDKN2AIP, CDV3, CELF1, CELF2, CENPF, CENPV, CEP170, CEP55, CFAP91, CFL1, CGN, CHAF1B,
CHCHD1, CHD1L, CHD3, CHD4, CHD7, CHD8, CHEK1, CHERP, CHM, CHUK, CIRBP, CKAP4, CKAP5, CLASP2, CLCF1, CLEC11A, CLIC1, CLNS1A, CLP1, CLPB, CLSTN1, CLTA, CLTB, CLTC, CMAS,
CMSS1, CNBP, CNGA3, CNN1, CNOT1, CNOT11, CNOT4, CNP, CNTN5, CNTRL, COIL, COPA, COPB1, COPB2, COPG1, COPG2, COPRS, COPS3, COPS5, COPS6, COXFA4, CPA1, CPNE1, CPNE3, CPNE8,
CPSF1, CPSF2, CPSF3, CPSF4, CPSF6, CPSF7, CPT1A, CROCC, CSDE1, CSE1L, CSF1, CSK, CSMD2, CSN2, CSNK1A1L, CSNK2A1, CSNK2B, CSTF2, CSTF3, CTBP1, CTNNA1, CTNNB1, CTNND1, CTPS1, CTR9,
CTTN, CUL1, CUL3, CUL5, CWC15, CWC27, CWF19L1, CYBA, CYP2U1, DACT1, DAP3, DARS1, DAZAP1, DBN1, DBR1, DBT, DCD, DCTN1, DCTN2, DDOST, DDX1, DDX17, DDX18, DDX19A, DDX19B,
DDX21, DDX23, DDX24, DDX39A, DDX39B, DDX3X, DDX41, DDX42, DDX46, DDX47, DDX5, DDX50, DDX51, DDX54, DDX55, DDX6, DENND3, DENND6B, DEPDC7, DGKE, DGKG, DGKH, DGKZ, DHCR7, DHRS2,
DHX15, DHX16, DHX30, DHX36, DHX38, DHX57, DHX58, DHX8, DHX9, DIAPH1, DIAPH3, DICER1, DIDO1, DIP2B, DIRAS2, DIS3, DKC1, DLGAP4, DMAP1, DMD, DNAH3, DNAH8, DNAJA1, DNAJA2, DNAJB11,
DNAJB12, DNAJC13, DNAJC9, DNM1, DNM1L, DNM2, DNTTIP1, DOCK1, DOCK2, DOK6, DPF2, DPM1, DPY30, DRG1, DSP, DUS3L, DUSP15, DYNC1H1, DYNC1LI1, DYNC1LI2, DYNLRB1, EBNA1BP2, EDC4, EEF1A1, EEF1A2,
EEF1G, EEF2, EEFSEC, EFTUD2, EGFR, EHD1, EHD4, EHHADH, EIF2A, EIF2AK2, EIF2AK4, EIF2S1, EIF2S2, EIF2S3, EIF3A, EIF3B, EIF3C, EIF3D, EIF3E, EIF3F, EIF3G, EIF3H, EIF3I, EIF3K, EIF3L,
EIF3M, EIF4A1, EIF4A3, EIF4B, EIF4E, EIF4G1, EIF4G2, EIF4H, EIF5B, ELAVL1, ELFN1, EMD, EMG1, EML4, ENAH, EP400, EPB41L3, EPB41L5, EPC1, EPPK1, EPRS1, EPS15L1, EPS8L2, ERBIN, ERH,
ERI1, ERP44, ESF1, ESR1, ESR2, ESRP2, ETF1, ETV3, ETV6, EWSR1, EXOC1, EXOC2, EXOC3, EXOC4, EXOC5, EXOC7, EXOSC1, EXOSC10, EXOSC4, EXOSC6, FAF2, FAM117B, FAM120A, FAM124A, FANCI,
FANCM, FARP1, FASN, FASTKD1, FASTKD2, FBL, FBXO6, FEN1, FERMT1, FERMT3, FHOD1, FIP1L1, FLG, FLNA, FLNB, FLNC, FMR1, FN1, FOSL2, FOXC2, FRMD6, FRMPD4, FTSJ3, FUBP1, FUBP3,
FUS, FXR1, FXR2, FYTTD1, FZD10, FZR1, G3BP1, G3BP2, GABRR1, GALK1, GAPDH, GATAD2A, GATAD2B, GCC2, GCN1, GEMIN4, GEMIN5, GFAP, GFPT1, GIGYF1, GNA14, GNB3, GNL2, GNL3, GOLGA3,
GOLGA4, GPKOW, GPR158, GRB7, GRSF1, GRWD1, GSDME, GSK3B, GSN, GSPT1, GTF2I, GTF3C1, GTF3C2, GTF3C3, GTF3C4, GTF3C5, GTPBP1, GTPBP10, GTPBP4, GUF1, GULP1, H1-0, H1-1, H1-10, H1-2,
H1-5, H2AC13, H2AC21, H2AC4, H2AX, H2AZ1, H2BC12L, H2BC14, H2BC17, H3-3A, H4C6, HADHA, HADHB, HBS1L, HCFC1, HCFC2, HDAC1, HDAC2, HDLBP, HEATR4, HELLS, HEXIM1, HEXIM2, HIP1R, HIRA,
HK1, HKDC1, HLTF, HMGB1, HMGB2, HMGB3, HNF4A, HNRNPA0, HNRNPA1, HNRNPA2B1, HNRNPA3, HNRNPAB, HNRNPC, HNRNPCL1, HNRNPD, HNRNPDL, HNRNPF, HNRNPH1, HNRNPH2, HNRNPH3, HNRNPK, HNRNPL, HNRNPLL, HNRNPM, HNRNPR,
HNRNPU, HNRNPUL2, HOXA10, HOXB5, HP1BP3, HR, HRNR, HS2ST1, HSD17B4, HSDL2, HSP90AA1, HSP90AB1, HSP90B1, HSPA12A, HSPA1B, HSPA1L, HSPA5, HSPA6, HSPA7, HSPA8, HSPA9, HSPB1, HSPD1, HSPH1, HTATSF1,
IARS1, IGF2BP1, IGF2BP2, IGF2BP3, IK, IL16, IL1B, ILF2, ILF3, ILK, IMMT, IMP3, IMPDH2, INA, INSM1, INTS1, INTS12, INTS13, INTS3, IPO4, IPO5, IPO8, IPO9, IQGAP1, IRS4,
ITGAL, JAK1, JUN, KALRN, KANK2, KARS1, KATNAL2, KCNAB1, KCNAB2, KCNG3, KCTD3, KDM1A, KHDRBS1, KHSRP, KIAA0319, KIF11, KIF12, KIF20B, KIF21A, KIF26A, KIF27, KIF2A, KIF2C, KIF3A, KIF4A,
KIFBP, KIFC1, KLF10, KMT2A, KMT2D, KPNA1, KPNA2, KPNB1, KRI1, KTI12, KTN1, LACTB, LAD1, LAMB1, LARP1, LARP1B, LARP4B, LARS1, LAS1L, LBR, LBX2, LCN12, LDLRAP1, LEO1, LGALS1,
LGALS7B, LIG3, LIMA1, LIMS1, LIN28B, LMNA, LONP1, LOX, LRP11, LRP1B, LRP4, LRPPRC, LRRC1, LRRC4, LRRC40, LRRC47, LRRC59, LRWD1, LSM12, LSM14A, LSM14B, LSM2, LSM6, LUC7L, LUC7L2,
LUC7L3, LUZP1, LYAR, MAD1L1, MAGEB10, MAGED2, MAGI1, MAGOH, MAP1A, MAP1B, MAP1S, MAP2K2, MAP2K3, MAP2K7, MAP3K1, MAP3K14, MAP3K5, MAP3K7, MAP4, MAP7D1, MAPK1, MAPKAP1, MARCKS, MARK2, MARK3,
MARS1, MAST4, MATN4, MATR3, MAX, MBD3, MCF2L2, MCM3, MCM4, MCM5, MCTP2, MDN1, ME2, MED1, MED12, MED12L, MED13, MED14, MED16, MED17, MED23, MED24, MED27, MED4, METTL13,
METTL16, MEX3C, MFHAS1, MGME1, MIB1, MICU1, MIDEAS, MKI67, MLH1, MLKL, MLLT1, MOB1A, MOGS, MORF4L1, MORF4L2, MPG, MPHOSPH10, MPO, MPRIP, MRE11, MRGBP, MRM1, MRPL11, MRPL14, MRPL22,
MRPL44, MRPL45, MRPS12, MRPS15, MRPS2, MRPS21, MRPS22, MRPS23, MRPS27, MRPS31, MRPS5, MRPS9, MRTFA, MSH2, MSH6, MTA2, MTDH, MTHFD1L, MTOR, MTREX, MTRF1, MUC3A, MUC5AC, MVP, MYBBP1A,
MYC, MYCBP, MYCBP2, MYH1, MYH10, MYH13, MYH14, MYH4, MYH7, MYH7B, MYH9, MYL12B, MYL6, MYLK2, MYO15B, MYO18A, MYO1C, MYO1D, MYO3B, MYOCD, MYSM1, NAA10, NACC1, NAIP, NAP1L1,
NARS1, NAT10, NAV3, NBN, NBPF8, NCAPD2, NCAPG, NCAPH, NCBP1, NCOA3, NCOR1, NCOR2, NDC80, NDUFS1, NEBL, NEFH, NELFA, NELFB, NELFCD, NFIC, NFIL3, NIBAN2, NIPBL, NKRF, NKTR,
NME1, NME2, NMT1, NOC4L, NOLC1, NOMO2, NONO, NOP10, NOP16, NOP56, NOP9, NOTCH1, NPC1L1, NPM1, NPR1, NPTX2, NR2C2, NR2F2, NR2F6, NRDC, NRIP1, NSD2, NSF, NSUN2, NSUN4,
NSUN5, NUCLEOLIN, NUDC, NUDT16, NUDT21, NUF2, NUP153, NUP155, NUP205, NUP37, NUP98, NXF1, OBSCN, OLA1, OPHN1, ORC2, ORC3, OTOP2, OTUD4, OXA1L, OXSR1, P4HB, PABPC1, PABPC1L, PABPC3,
PABPC4, PABPC5, PABPN1, PADI2, PAK1, PAK4, PAK5, PALD1, PAN2, PARP1, PARP4, PARVA, PARVB, PAXIP1, PBRM1, PCBP1, PCBP2, PCF11, PDCD6IP, PDE4D, PDHA2, PDLIM4, PDLIM7, PDS5B, PECR,
PEG10, PEG3, PELP1, PES1, PFDN2, PFKFB3, PFKM, PFKP, PGAM5, PGD, PHB1, PHB2, PHF20, PHF3, PHF6, PHGDH, PHKA2, PICALM, PIK3C2A, PIK3R2, PIK3R4, PIP, PIP4K2A, PITX2, PKM,
PKN2, PKP3, PLA1A, PLA2G4A, PLEC, PLEKHH1, PLK1, PLOD1, PLOD2, PLRG1, PML, PNN, PNO1, POGZ, POLD1, POLD2, POLD3, POLDIP3, POLE, POLG, POLR1A, POLR1B, POLR1C, POLR1E, POLR1F,
POLR1G, POLR2A, POLR2B, POLR2C, POLR2E, POLR2H, POLR3A, POLR3C, POLR3D, POLR3E, POLRMT, POM121, POP1, POP4, POP5, POTEKP, PPA2, PPIA, PPIP5K2, PPM1A, PPM1B, PPP1CA, PPP1R10, PPP1R12A, PPP2R1A,
PPP2R1B, PPP2R3B, PPRC1, PRCC, PRDX1, PRDX3, PRDX4, PREPL, PREX2, PRG4, PRKAG1, PRKAR1B, PRKDC, PRKRA, PRMT1, PRMT5, PROSER2, PRP4K, PRPF19, PRPF31, PRPF40A, PRPF6, PRPF8, PRPH, PRR11,
PRR5, PRRC2A, PRRC2C, PSMA3, PSMC1, PSMC2, PSMC3, PSMC4, PSMC5, PSMC6, PSMD1, PSMD11, PSMD12, PSMD13, PSMD2, PSMD3, PSPC1, PTBP1, PTBP2, PTBP3, PTCD3, PTCH2, PTGES3, PTPN23, PTS,
PUF60, PUM2, PURA, PURB, PUS1, PUS7, PWP1, QARS, QPCTL, RAB11FIP5, RAB1A, RACGAP1, RACK1, RAD18, RAD21, RAD50, RAE1, RAG1, RALGAPA1, RALY, RAMAC, RANBP2, RANBP9, RANGAP1, RARS1,
RASAL3, RBBP5, RBBP7, RBFA, RBFOX2, RBM14, RBM15, RBM17, RBM19, RBM22, RBM25, RBM27, RBM28, RBM3, RBM39, RBM4, RBM42, RBM43, RBM45, RBM47, RBMX, RBMXL2, RCC1, RCOR1, RECQL,
RFC1, RFC2, RFC3, RFC4, RFC5, RFX7, RGS3, RICTOR, RIF1, RIMS2, RING1, RIOK1, RMDN3, RNF149, RNF2, RNMT, RO60, ROCK1, ROCK2, RPA1, RPA2, RPA3, RPF2, RPL10, RPL10A,
RPL11, RPL12, RPL13, RPL13A, RPL13AP3, RPL14, RPL15, RPL17, RPL18, RPL18A, RPL19, RPL21, RPL22, RPL23, RPL23A, RPL24, RPL26, RPL26L1, RPL27, RPL27A, RPL28, RPL29, RPL3, RPL30, RPL31,
RPL32, RPL35, RPL35A, RPL36, RPL36A, RPL36AL, RPL37, RPL38, RPL3L, RPL4, RPL5, RPL6, RPL7, RPL7A, RPL8, RPLP0, RPLP1, RPLP2, RPN1, RPN2, RPP30, RPRD2, RPS10, RPS10P5, RPS11,
RPS12, RPS13, RPS14, RPS15, RPS15A, RPS16, RPS17, RPS18, RPS19, RPS2, RPS20, RPS21, RPS23, RPS24, RPS25, RPS26, RPS27, RPS27L, RPS28, RPS29, RPS3, RPS3A, RPS4X, RPS4Y1, RPS5,
RPS6, RPS6KA4, RPS6KB2, RPS7, RPS8, RPS9, RPSA, RPUSD2, RRBP1, RRM1, RRP1, RRP12, RRP1B, RSL1D1, RTCA, RTCB, RTRAF, RUNX1, RUNX2, RUVBL1, RUVBL2, S100A9, SACS, SAFB, SAG,
SAMD9L, SART1, SBNO2, SCAF11, SCAF4, SCN1A, SCYL2, SDC3, SDF4, SDHA, SEC11C, SEC23B, SEC31B, SEH1L, SEMG2, SENP3, SEPTIN7, SEPTIN9, SERBP1, SERPINH1, SETX, SF1, SF3A1, SF3A2, SF3A3,
SF3B1, SF3B2, SF3B3, SF3B4, SF3B5, SFPQ, SGO2, SGPL1, SH3RF1, SHANK2, SHE, SHMT2, SHOC2, SHROOM3, SIN3A, SIPA1L2, SIPA1L3, SLC25A1, SLC25A10, SLC25A13, SLC25A22, SLC25A3, SLC25A5, SLC25A6, SLC4A5,
SLC7A6, SLC7A9, SLIRP, SMARCA2, SMARCA5, SMARCAD1, SMARCB1, SMARCC1, SMARCC2, SMARCD1, SMARCE1, SMC1A, SMC2, SMC3, SMC4, SMC6, SMCHD1, SMN2, SMTN, SMU1, SMURF1, SMYD4, SND1, SNRNP200, SNRNP40,
SNRNP70, SNRPA, SNRPA1, SNRPB2, SNRPC, SNRPD1, SNRPD2, SNRPD3, SNRPE, SNRPF, SNU13, SNUPN, SNW1, SNX19, SPATA31H1, SPATS2L, SPIN1, SPIN3, SPINDOC, SPOUT1, SPRR1B, SPTAN1, SPTBN1, SPTBN2, SQOR,
SQSTM1, SRC, SREK1, SRP14, SRP19, SRP54, SRP68, SRP72, SRP9, SRPK1, SRPK2, SRPK3, SRPRA, SRRM1, SRRM2, SRSF1, SRSF10, SRSF11, SRSF2, SRSF3, SRSF4, SRSF5, SRSF6, SRSF7, SRSF9,
SSB, SSBP1, SSR1, SSR4, SSRP1, ST6GALNAC6, STAG1, STAT1, STAU1, STK31, STK38, STK38L, STRAP, STRBP, STXBP5, SUB1, SUCLA2, SUCLG1, SUCLG2, SUGP1, SUGT1, SUMO2, SUN2, SUPT16H, SUPV3L1,
SURF6, SYMPK, SYNCRIP, SYNE1, SYNGAP1, TAB1, TAF1, TAF12, TAF15, TAF2, TAF9, TAOK1, TARBP2, TARDBP, TBL1XR1, TBL2, TCOF1, TCP1, TDG, TENM2, TEX10, TEX2, TFAM, TFB2M, TFPI,
THOC1, THOC2, THOC6, THRAP3, TIA1, TIAL1, TJP1, TJP2, TLN1, TMEM131L, TMEM214, TMEM33, TMOD3, TMPO, TMPRSS11A, TNFRSF18, TNPO1, TNR, TNRC6A, TNRC6B, TNS2, TOE1, TOGARAM1, TOP1, TOX4,
TPH1, TPM4, TPP1, TRA2B, TRABD2A, TRAK1, TRAP1, TRIM21, TRIM24, TRIM28, TRIM56, TRIP12, TRIP13, TRMT112, TRMT2A, TRMT6, TRMT61A, TRPM1, TRPV4, TRRAP, TRUB1, TSG101, TSLIG2, TSLIG3A, TSLIG3B,
TSLIG3C, TSN, TSR1, TTC21B, TTK, TTN, TUBA1A, TUBA1B, TUBA1C, TUBA3C, TUBA3E, TUBA4A, TUBA8, TUBB, TUBB1, TUBB2A, TUBB3, TUBB4A, TUBB4B, TUBB6, TUBG1, TUBGCP2, TUBGCP3, TUFM, TWF1,
TXN, U2AF1, U2AF2, U2SURP, UBA1, UBA5, UBA52, UBAP2L, UBB, UBC, UBE2M, UBE2N, UBE2Q1, UBL4A, UBN1, UBQLN4, UBR3, UBR5, UBTF, UCHL5, UNC45A, UPF1, UPF2, UQCRFS1, USP10,
USP24, USP36, USP39, USP48, USP7, USP9X, VARS2, VASP, VCP, VIM, VMAC, VPS33B, VPS35, VPS41, VRK1, WAPL, WDFY3, WDR18, WDR26, WDR33, WDR5, WDR62, WDR77, WDR82, WEE1,
WIPF1, WIZ, WNK4, XAB2, XKRX, XPO6, XRCC1, XRCC5, XRCC6, XRN2, XYLT1, YAF2, YBX1, YBX3, YES1, YTHDC2, YTHDF1, YTHDF2, YWHAB, YWHAE, YWHAG, YWHAH, YWHAQ, YWHAZ, YY1,
ZBTB1, ZBTB18, ZBTB40, ZC3H15, ZC3H18, ZC3H4, ZC3H7B, ZC3HAV1, ZCCHC3, ZFHX3, ZFP91, ZFR, ZNF106, ZNF326, ZNF354B, ZNF512B, ZNF541, ZNF586, ZNF638, ZNF703, ZNF740, ZNF787, ZRANB2, ZSWIM9, ZYX,
ZZEF1
